AGS
Homo sapiens, Harmonizome dataset GDSC Cell Line Gene Expression Profiles

Set type: cell line
Association: gene-cell line associations by differential expression of gene across cell lines
Measurement: gene expression by microarray

High expression (191):
GATM, PAGE4, SSR1, FUT1, BICRA, C1GALT1, PIGG, CREBBP, MYL7, EDAR, NUDT4, SGPL1, MYH4, OVOL2, ZNF45, CEBPG, GALC, CDC42BPB, MICALL1, FPR3, PRRC2C, CST4, CTSE, PPY2P, PTPN21,
CST1, PVR, DGCR2, OMP, ACTN1, EWSR1, CEMIP2, ENC1, KDM6A, YY1, GATA4, ACTN4, TMBIM6, AGMAT, PGC, ZNF8, RPS27L, CHMP4A, GPR52, DMAC2L, WNT6, AGPAT3, CMKLR2, ATXN1, STX17,
PLA2G2A, TM9SF3, GPATCH2, KTN1, DNAJC1, ACOT9, STK24, CEP76, RAB5A, LGR5, NPPB, EPPK1, FKRP, YTHDF1, CEP170B, SPTLC2, TJP1, NOL7, CSNK2A1, USP6NL, VTN, C4BPB, CLCN4, BAG5, PPEF2,
KHNYN, CST2, GMFB, APBB2, CDC42BPA, HES2, NECTIN2, ZNF79, LSR, ZNF629, BMI1, FGF20, YAP1, SLC2A1, CRISP1, JPH2, WBP4, GPR161, SOCS2, FKBP3, RASIP1, ADAM9, ZNF613, KCTD15, PRSS3P2,
MSMB, PKP4, DNAJC15, SPHK2, SON, ZNF410, HOXD12, LGMN, SMPX, CASK, ZNF544, TAX1BP3, MFHAS1, ANP32B, MTMR8, ZFX, N4BP1, MUS81, TMEM185B, PZP, PNMA1, GFER, CD55, SCT, CCAR2,
NMBR, ATP11A, SLC39A14, PRSS2, OLA1, LRRC42, NSD1, F5, HTR1E, GMDS, NEMF, MARS1, MARK4, ZNF468, FUT2, TNMD, BCORL1, NOMO2, MAML1, KCNA1, PPP2CB, BAMBI, NUP58, VASP, INVS,
RCAN3, TAGLN, DRC8, GSTM4, DOCK5, CFTR, MIA2, ZNF112, CST8, RIF1, WAPL, AEN, IFNAR1, MTMR6, HNRNPUL1, SDK1, ARF1P1, YES1, LRPAP1, GCNT4, FBXW10B, CDKN1B, RGN, SLC2A8, EXD2,
TP53BP1, CNIH1, EPN1, RPN2, SFTPC, OR12D3, WDR44, TMEM131, PPP1R13L, MYH7B, BCAM, ING2, GDF2, RAP2B, COPB1, XPC

Low expression (139):
DKFZP564C152, CUTC, ERI3, IDS, DHPS, IDH3G, AARSD1, DVL3, HSD17B12, MAD1L1, FBXO41, MCC, CDC42EP3, TRIB3, MLYCD, PSMD5, TAPBPL, DHX40, VAMP4, LETMD1, PRKAB1, PFDN5, ATP5MC2, HHIPL2, DCAF13,
NCBP2, UBE2NL, MT1G, TEX261, PCBP1, SLC7A9, DCAKD, ZNF271P, FERMT2, AAAS, STIP1, CRHR1, RPS28, LACTB2, TIMM8A, UBE2I, DPM2, TERF2, MPDU1, DOK5, RRAGD, DLG4, POLG2, YIPF5, RPL35A,
USP39, TRIM66, PTX3, PFN2, MAP3K12, THOC6, RAB15, ITM2C, QTGAL, ADIPOR2, RNF130, NEU1, HLTF, FKBPL, ETV7, SGSH, H2BC6, PMM1, PEF1, ATP6V0E2, ZNF419, HSP90AB1, GLUD1, ANXA5, PPARA,
DNAJC17, SSR3, REPS1, CUTA, TONSL, CASP2, EIF5A, B3GNT2, FZD1, P2RX4, FADS1, WDR76, CYC1, ACAA2, CNGB3, IL6R, GET3, TREX1, CILP, PSMC3, MAGED1, VPS28, GMCL1, SF3A3, ELOVL5,
CDK9, ARMC9, KLHDC3, LIMD1, COPZ1, RPA2, F2R, PRPS1, SCRN1, MEGF9, TTLL1, LINC00339, ATG16L1, ENO1, NDUFV1, ZHX2, SUV39H2, PGD, PSMD3, SATB1, POLR2J, DBN1, SLC35H1, SLC25A4, GABRR2,
PGS1, TIMM50, C1QL1, TACO1, MVD, SLC39A8, KCNAB2, RRAGB, MVK, GLRB, PPIE, IL11RA, KDM1A, AASS
